# AMPA selective glutamate receptor signaling pathway

Organism: Bos taurus
Source: Gene Ontology annotations
Aspect: biological process
Evidence codes: IEA electronic annotation

The series of molecular signals initiated by glutamate binding to an AMPA-selective glutamate receptor on the surface of the target cell, followed by the movement of ions through a channel in the receptor complex, and ending with the regulation of a downstream cellular process, e.g. transcription.

Genes annotated directly (1):
- ADRB2 (adrenoceptor beta 2): involved in, IEA

Identifier: GO:0098990
Parent terms: is a ionotropic glutamate receptor signaling pathway
